Organism: Homo sapiens
Source: miEAA, miRBase Cluster precursor

microRNAs (2):
- hsa-mir-137
- hsa-mir-2682

microRNA set: chr1 98045242 98046171
